# regulation of respiratory system process

Organism: Rattus norvegicus
Source: Gene Ontology annotations
Aspect: biological process
Evidence codes: IEA electronic annotation; ISO sequence orthology

Any process that modulates the frequency, rate or extent of a respiratory system process, an organ system process carried out by any of the organs or tissues of the respiratory system.

Genes annotated directly (3):
- Fto (FTO, alpha-ketoglutarate dependent dioxygenase): involved in, ISO
- Mtg1 (mitochondrial ribosome-associated GTPase 1): involved in, IEA; ISO
- Mtg2 (mitochondrial ribosome-associated GTPase 2): involved in, ISO

Further genes annotated to more specific terms (14):
Cc2d1a, Pbx3, Gsx2, Tlx3, Tshz3, Atp1a2, Adora1, Glra1, Nlgn2, Nlgn1, Gls, Phox2b, Nlgn3, Mecp2

Identifier: GO:0044065
Parent terms: is a regulation of respiratory gaseous exchange; is a regulation of system process
Regulates: regulates respiratory system process
Child terms with annotated genes: regulation of respiratory gaseous exchange by nervous system process (14)
